# Adrenal gland - Adrenal medulla cells (cell type enriched in tissue)

Organism: Homo sapiens
Source: Human Protein Atlas

Genes (558):
GAP43 NXPH4 ARSL SDK2 PTPRN SNTG1 ZSWIM2 SNAP25 SGIP1 SLC6A2 PRUNE2 DNAI1 GPR68 CHST9 KIAA0319 SLC7A14 CACNA2D3 INSM1 FAM163B SLC22A17 TUBB2B DRD2 CHRM1 PROKR1 PRRT4
CHRNA7 SNAP91 SLC18A1 LINGO2 HCN4 HCRTR1 PPP1R17 AMER2 SCG5 BEGAIN FGF14 ST18 KCNG1 LRFN2 SHISA9 ADAMTS19 MAPT BMP8B SLC6A17 KCNB2 RAB6B CCDC92B RAB27B GHRHR TMEM132D
LRRC4B AJAP1 PPP1R1B ADCYAP1R1 IL13RA2 TPPP CYP27C1 HAPLN4 MCHR1 PKIA COLGALT2 SLCO4C1 KCNIP1 CNTNAP2 ACTL6B CEND1 KCNC1 SYT4 APC2 SIDT1 HCN1 SEZ6L BAIAP3 SMIM18 VIP
KIF5A KRT9 CACNA1A CRMP1 KCNJ3 CPLX2 ARK2C B4GALNT4 PROM1 CFAP46 APLP1 UNC79 HRH3 TRIM9 CADPS CCR10 SOWAHA NPY RIMBP2 LYPD1 NRSN1 SLC29A4 KCNK10 CCDC181 ZMAT4
PPM1J CARTPT XKR4 CADM3 ATP1A3 GRIA2 NECAB1 HRK CORO2A PABPC1L2A TTBK1 MELTF IGFBPL1 ELAVL4 TRPC7 NSG1 TMEM151B BRSK2 CCSER1 NRXN1 HAP1 TMEM196 MPP2 TRIM46 TGFBR3L
ARHGAP36 GCH1 ZFR2 NALF1 SYT3 SMIM45 UNC5D CHRNA3 ADGRB2 MGAT4C CHRM4 FAXC GPR162 TMEM71 CHRNB4 GRIK3 KIF1A ARHGDIG ASPDH LGI1 RFX6 PLEKHB1 SLC8A3 CA10 RIIAD1
TLCD3B HTR3A IGSF1 C22orf42 NEFL DQX1 TRHDE PHOX2B SNCB SCN1A DLX2 CADM2 CNTN2 RAP1GAP2 IL1RAPL2 LMO1 GFRA2 CTNNA2 RGS4 NACAD ALK TCEAL7 XKR7 ARSF GNG4
ST8SIA3 RIMS3 FLRT3 KLHL34 RIMS1 PRIMA1 NT5C1A DCHS2 GALNT14 CELF5 ERBB3 TMEM130 STX1A STMN2 C2orf72 CCDC78 MAB21L1 S100B PCSK1N KCNQ2 B3GAT1 RXRG SYP STMN4 FUT9
AMER3 C14orf132 NELL2 BEX1 KCNA6 VSTM2L JPH4 TMEM151A RAB3C KCTD16 DDX25 DPYSL5 IGLON5 TMEM114 C14orf39 RPH3A CTNND2 PCDH20 CYP26C1 STRA6 C1QL1 COL22A1 NRXN3 BEX5 CD24
SCGB1D2 SLC6A15 MAP2 B3GALT1 TBX20 SFRP5 GPR83 PSD TAFA1 TMEM179 TIAM1 MTCL1 DGKK GDA KCNK9 SULT4A1 TINCR CNIH2 RELN KCNH2 DRGX PNMA6F SRRM4 RBP2 DCX
TMEM271 REEP2 KCNMB2 NEBL FAIM2 GPR158 CENPVL3 RUNDC3A TH PRSS50 RNF112 TSPAN11 SV2C RIT2 RET GPR176 SCN9A NNAT MFSD2A RASD2 DISP2 GABRG2 GRIA1 KSR2 ASTN2
PDZD4 JAKMIP1 WNT8B KRT19 FAM163A SYT6 ROBO2 SOX10 SMIM48 FAM167A GJD2 PENK PCDH11X HAND2 CAMKV SCN3B FRMPD3 SHISA7 PDIA2 CNTN3 SORCS3 VSTM2A CHRNB2 PTPRN2 GRM7
B3GALT5 GALR1 CACNA1E MAB21L2 DBH ATG9B NTRK1 NAT16 MAST1 SLC18A2 KCNB1 UCN3 GOLGA7B MARCHF11 CNKSR2 CACNA1B PCSK1 GNG3 CACNG4 GCGR ABCC8 TENM1 CNTNAP5 OLFM3 CHGA
FAM133A GLRA1 TMEM190 GRIK1 NPBWR2 FNDC9 PABPC1L2B CDH18 DRP2 LINGO4 KCNG4 SYT1 INS GNAO1 GATA2 SEZ6 LHFPL4 PLPPR5 HPCAL4 GRIK5 PTPRR CHRNA5 CRYBA2 INA NGB
CHST8 FAM181B SYT17 PCBP3 LRRTM1 CELSR3 CHD5 KIF26A MRGPRE NTNG1 SVOP TMEFF2 CAMK4 CELF3 RTL1 OR2L13 PPFIA4 FSTL5 GABRG3 ENTREP2 CRH KCNJ6 CNTNAP4 COBL CLVS2
SPATA46 VSTM2B GABRB3 OPRD1 RTBDN FSD1 L1CAM GRM8 PTPRZ1 PPFIA2 ARFGEF3 TMEM145 SH3GL3 DGKB CIBAR2 FBXL16 SCRT1 INSM2 BRINP1 EPHA5 TAFA3 SMPD3 GLB1L3 CERS1 TFAP2B
LRRTM3 NSG2 ACVR1C SFTPD CCDC172 GNG8 RAMP1 CDK5R2 SAMD5 SYT7 DPP6 PNMT OPRM1 CES5A TAGLN3 SYT2 TCEAL6 BCAN FOXD3 BMP7 KIRREL3 GABRQ SPOCK3 PRSS3 UNC5A
PRPH INSC APBA1 SLC8A2 SLC24A2 GPR22 NEURL1 SOX2 KCNH6 TMIE CD200 RIMS4 OSBPL6 RASGEF1C CDH19 C1orf226 SLC10A4 ARHGEF4 SYT13 TPPP3 ATP6V1G2 SEPTIN3 VWA7 IL20 SLC18A3
VWA5B1 JPH3 GPC5 ATCAY CHGB KCNQ5 DDC SLC38A11 B3GNT4 FEV KCNH5 MYT1L OGDHL CNGB1 BTBD17 GLRA3 VGF TMEM59L CARMIL3 HS3ST5 PCSK2 SYNGR3 SCG2 NDST3 CACNG3
PRDM8 HAND1 TCEAL2 ELFN2 ADGRA1 CDH22 ELAVL3 ACHE TM6SF2 CACNG2 PLP1 SPTB SRCIN1 TPBGL YPEL4 C4orf50 CAMK2B INSRR SLC35D3 CFAP61 SMOC1 PIANP PKHD1 ASIC4 RASEF
RNF175 GRIK2 ZNF365 TSPAN19 FRMPD1 CFAP90 LRRTM2 TLX2 NEUROD4 SYN1 DCAF12L2 ERBB4 GABRA1 SST KNCN MARCHF4 CYB561 MS4A8 GHSR LRRTM4 SYT5 GRIN2B PMP2 PIRT EPHA8
SPSB4 AKAIN1 SLC4A10 ISL1 TMEM45B DIRAS2 ECE2 MMP17 TMC3 SORCS1 FLRT1 RIPPLY2 DYNC1I1 GRIA4 ADD2 PPP2R2C DLX1 TANC2 NOL4 TNR CDH10 ARC CALY ST8SIA2 PRLHR
PHOX2A CPAMD8 SCG3 TCEAL5 ZDHHC22 CELF4 RD3 GALNT8
